SRPX2 (Homo sapiens): relations recorded in MSigDB transcription factor motif sets

SRPX2 has its expression controlled by FOXO4; IRF7; JUN; NF1; NFE2L2; PITX2; STAT5B; TAL1; TCF3; TEAD1; ZBTB18.